Gene set: GOCC_SYNAPSE_ASSOCIATED_EXTRACELLULAR_MATRIX
Species: Mus musculus
Database: MSigDB 2026.2.Mm, GO cellular component
Description: synapse-associated extracellular matrix
Exact source: GO:0099535

Members (15):
Lama5, Vcan, Ptprz1, Tnr, Tnc, Mmp9, Hapln4, Acan, Ncan, Hapln3, Slit2, Bcan, Hapln2, Sparcl1, Hapln1
